# Extravillous Trophoblast cell:Placenta

Organism: Homo sapiens
Source: Enrichr library CellMarker Augmented 2021
Set type: marker genes of a cell type
Resource: http://biocc.hrbmu.edu.cn/CellMarker/

Genes (99):
- LAYN (layilin)
- COL1A2 (collagen type I alpha 2 chain)
- GPX7 (glutathione peroxidase 7)
- MMP14 (matrix metallopeptidase 14)
- PSG3 (pregnancy specific beta-1-glycoprotein 3)
- SERPING1 (serpin family G member 1)
- MXRA5 (matrix remodeling associated 5)
- CDH11 (cadherin 11)
- POSTN (periostin)
- LAMC2 (laminin subunit gamma 2)
- SNRPN (small nuclear ribonucleoprotein polypeptide N)
- CSH2 (chorionic somatomammotropin hormone 2)
- EFEMP2 (EGF-like fibulin extracellular matrix protein 2)
- GCNT4 (glucosaminyl (N-acetyl) transferase 4)
- MSC (musculin)
- PDPN (podoplanin)
- HLA-K (major histocompatibility complex, class I, K (pseudogene))
- EPSTI1 (epithelial stromal interaction 1)
- IDO1 (indoleamine 2,3-dioxygenase 1)
- SEMA5A (semaphorin 5A)
- CSHL1 (chorionic somatomammotropin hormone like 1)
- GH2 (growth hormone 2)
- PDCD1LG2 (programmed cell death 1 ligand 2)
- CYYR1 (cysteine and tyrosine rich 1)
- CD200 (CD200 molecule)
- INHBA (inhibin subunit beta A)
- HAS1 (hyaluronan synthase 1)
- GABARAPL1 (GABA type A receptor associated protein like 1)
- XAGE3 (X antigen family member 3)
- IL36R (interleukin 36 receptor)
- LBH (LBH regulator of Wnt signaling pathway)
- CXCL6 (C-X-C motif chemokine ligand 6)
- ZKSCAN7 (zinc finger with KRAB and SCAN domains 7)
- MVP (major vault protein)
- NDN (necdin, MAGE family member)
- DACT2 (dishevelled binding antagonist of beta catenin 2)
- TEK (TEK receptor tyrosine kinase)
- TMEM200A (transmembrane protein 200A)
- SLC7A4 (solute carrier family 7 member 4)
- LRRC32 (leucine rich repeat containing 32)
- MT1L (metallothionein 1L (pseudogene))
- EVC2 (EvC ciliary complex subunit 2)
- HCG4P8 (HLA complex group 4 pseudogene 8)
- TAGLN (transgelin)
- VCAM1 (vascular cell adhesion molecule 1)
- CSH1 (chorionic somatomammotropin hormone 1)
- COL22A1 (collagen type XXII alpha 1 chain)
- DKK3 (dickkopf Wnt signaling pathway inhibitor 3)
- GBP1 (guanylate binding protein 1)
- SERPINE2 (serpin family E member 2)
- LGALS16 (galectin 16)
- G0S2 (G0/G1 switch 2)
- OPTN (optineurin)
- CD248 (CD248 molecule)
- ANTXR2 (ANTXR cell adhesion molecule 2)
- COL6A3 (collagen type VI alpha 3 chain)
- PABPC1P4 (poly(A) binding protein cytoplasmic 1 pseudogene 4)
- L1TD1 (LINE1 type transposase domain containing 1)
- CAPN6 (calpain 6)
- DPP4 (dipeptidyl peptidase 4)
- ENPP2 (ectonucleotide pyrophosphatase/phosphodiesterase 2)
- DSE (dermatan sulfate epimerase)
- PAPPA2 (pappalysin 2)
- MT1H (metallothionein 1H)
- EPB41L3 (erythrocyte membrane protein band 4.1 like 3)
- ADAM12 (ADAM metallopeptidase domain 12)
- LGALS13 (galectin 13)
- CASR (calcium sensing receptor)
- PID1 (phosphotyrosine interaction domain containing 1)
- MT1E (metallothionein 1E)
- MMP2 (matrix metallopeptidase 2)
- HLA-A (major histocompatibility complex, class I, A)
- MYL9 (myosin light chain 9)
- HAPLN1 (hyaluronan and proteoglycan link protein 1)
- MAP1LC3A (microtubule associated protein 1 light chain 3 alpha)
- FMOD (fibromodulin)
- ANKRD33 (ankyrin repeat domain 33)
- HLA-G (major histocompatibility complex, class I, G)
- FAP (fibroblast activation protein alpha)
- POMC (proopiomelanocortin)
- PSG11 (pregnancy specific beta-1-glycoprotein 11)
- TGFBI (transforming growth factor beta induced)
- TCN2 (transcobalamin 2)
- CXCL1 (C-X-C motif chemokine ligand 1)
- EGFL6 (EGF like domain multiple 6)
- PSG6 (pregnancy specific beta-1-glycoprotein 6)
- LAMA2 (laminin subunit alpha 2)
- DACT1 (dishevelled binding antagonist of beta catenin 1)
- NKAPL (NFKB activating protein like)
- IFI16 (interferon gamma inducible protein 16)
- ARMCX1 (armadillo repeat containing X-linked 1)
- VWA5A (von Willebrand factor A domain containing 5A)
- ARMCX2 (armadillo repeat containing X-linked 2)
- CH25H (cholesterol 25-hydroxylase)
- CPXM2 (carboxypeptidase X, M14 family member 2)
- MEDAG (mesenteric estrogen dependent adipogenesis)
- HLA-H (major histocompatibility complex, class I, H (pseudogene))
- HEPH (hephaestin)
- PAMR1 (peptidase domain containing associated with muscle regeneration 1)
